TG(22:0/20:3n6/22:1(13Z))
Homo sapiens, Harmonizome dataset HMDB Metabolites of Enzymes

Link: http://www.hmdb.ca/metabolites/HMDB46714
Set type: metabolite
Association: protein-metabolite associations by manual literature curation
Measurement: association by literature curation

Genes (34):
- PLB1 (phospholipase B1)
- LIPF (lipase F, gastric type)
- CPT2 (carnitine palmitoyltransferase 2)
- APOC3 (apolipoprotein C3)
- DGAT1 (diacylglycerol O-acyltransferase 1)
- LIPE (lipase E, hormone sensitive type)
- LIPA (lipase A, lysosomal acid type)
- MTTP (microsomal triglyceride transfer protein)
- PNLIPRP2 (pancreatic lipase related protein 2 (gene/pseudogene))
- APOA4 (apolipoprotein A4)
- MOGAT1 (monoacylglycerol O-acyltransferase 1)
- P4HB (prolyl 4-hydroxylase subunit beta)
- PNPLA4 (patatin like domain 4, phospholipase and triacylglycerol lipase)
- PNLIP (pancreatic lipase)
- APOA1 (apolipoprotein A1)
- LPL (lipoprotein lipase)
- LIPC (lipase C, hepatic type)
- DGAT2 (diacylglycerol O-acyltransferase 2)
- CPT1B (carnitine palmitoyltransferase 1B)
- PNPLA3 (patatin like domain 3, 1-acylglycerol-3-phosphate O-acyltransferase)
- SLC27A1 (solute carrier family 27 member 1)
- CES1 (carboxylesterase 1)
- MOGAT3 (monoacylglycerol O-acyltransferase 3)
- CD36 (CD36 molecule (CD36 blood group))
- APOB (apolipoprotein B)
- CETP (cholesteryl ester transfer protein)
- LIPG (lipase G, endothelial type)
- MGLL (monoglyceride lipase)
- PNLIPRP1 (pancreatic lipase related protein 1)
- MOGAT2 (monoacylglycerol O-acyltransferase 2)
- APOE (apolipoprotein E)
- CPT1A (carnitine palmitoyltransferase 1A)
- CEL (carboxyl ester lipase)
- APOA5 (apolipoprotein A5)
